negative regulation of immature T cell proliferation in thymus
Mus musculus, Gene Ontology annotations

Any process that stops, prevents, or reduces the frequency, rate or extent of immature T cell proliferation in the thymus.

Identifier: GO:0033088
Synonyms: negative regulation of thymic T cell proliferation; negative regulation of thymocyte cell proliferation; negative regulation of thymocyte proliferation
Parent terms: is a regulation of immature T cell proliferation in thymus; is a negative regulation of T cell differentiation in thymus; is a negative regulation of immature T cell proliferation
Regulates: negatively regulates immature T cell proliferation in thymus
Aspect: biological process
Evidence codes: IEA electronic annotation; IMP mutant phenotype; ISO sequence orthology; ISS sequence or structural similarity

Genes annotated directly (5):
- Ihh (Indian hedgehog): involved in, IMP PMID:19109233
- Tmem131l (transmembrane 131 like): involved in, ISS; IEA; ISO
- Erbb2 (erb-b2 receptor tyrosine kinase 2): acts upstream of or within, IMP (negatively regulates immature T cell proliferation in thymus) PMID:16230479
- Cdkn2a (cyclin dependent kinase inhibitor 2A): involved in, IMP PMID:15964995
- Bmp4 (bone morphogenetic protein 4): involved in, ISS; IEA; ISO
